Organism: Homo sapiens
Source: Harmonizome dataset GeneRIF Biological Term Annotations
Set type: biological term
Association: gene-biological term associations from literature-supported statements describing functions of genes
Measurement: association by literature curation

Genes (12):
BCL2, CASP3, CDKN1A, CDKN2A, CYP3A4, DEFB4A, DNAJB4, HMOX1, MMP9, NFE2L2, TAS2R50, TP53

Gene list: andrographolide
A labdane diterpenoid isolated from the leaves and roots of Andrographis paniculata that exhibits anti-HIV, anti-inflammatory and antineoplastic properties. (Chemical Entities of Biological Interest Ontology, CHEBI_65408)
